TRIM45 (Homo sapiens): relations recorded in curated interaction databases

TRIM45 interacts with AARSD1 (IntAct/BioGRID) [PMID 28514442, 32296183, 33961781]; BRCA1 (BioGRID) [PMID 32290274]; CDC42 (BioGRID) [PMID 31478661]; COG4 (BioGRID) [PMID 33961781]; ELAVL1 (BioGRID) [PMID 19322201]; GABARAPL2 (IntAct/BioGRID) [PMID 20562859, 32296183]; HNF4A (BIND) [PMID 14988562]; MAP3K7 (BioGRID) [PMID 36681779]; MED10 (IntAct/BioGRID) [PMID 32296183]; MEOX2 (BioGRID) [PMID 32296183]; MGME1 (IntAct/BioGRID) [PMID 28514442, 33961781]; PTGES3L-AARSD1 (IntAct/BioGRID) [PMID 28514442, 32296183, 33961781]; RABEP2 (BioGRID) [PMID 33961781]; RACK1 (BioGRID) [PMID 24681954]; STAT3 (BioGRID) [PMID 35091679]; STK25 (IntAct/BioGRID) [PMID 32707033]; TAB1 (BioGRID) [PMID 36681779]; TAB2 (BioGRID) [PMID 35217833, 36681779]; TARDBP (IntAct) [PMID 32814053]; TAX1BP1 (IntAct/BioGRID) [PMID 32296183]; TEPSIN (IntAct/BioGRID) [PMID 32296183]; TFIP11 (IntAct/BioGRID) [PMID 32296183]; TP53 (BioGRID) [PMID 28542145]; TRAF6 (BioGRID) [PMID 36681779]; UBE2B (BioGRID) [PMID 24681954].
TRIM45 interacts with UBE2D1 (BioGRID) [PMID 21143188, 36681779]; UBE2D2 (BioGRID) [PMID 21143188]; UBE2D3 (BioGRID) [PMID 21143188]; UBE2D4 (BioGRID) [PMID 21143188]; UBE2E1 (BioGRID) [PMID 21143188]; UBE2E2 (BioGRID) [PMID 21143188]; UBE2E3 (BioGRID) [PMID 21143188]; ZBTB40 (BioGRID) [PMID 33961781]; ZMYND19 (IntAct/BioGRID) [PMID 32296183].